Organism: Homo sapiens
Source: miEAA, NPInter mature

microRNAs (2):
- hsa-miR-495-3p
- hsa-miR-5688

microRNA set: GRIN2B
